# regulation of ubiquitin-dependent protein catabolic process

Organism: Danio rerio
Source: Gene Ontology annotations
Aspect: biological process
Evidence codes: IMP mutant phenotype

Any process that modulates the frequency, rate or extent of ubiquitin-dependent protein catabolic process.

Genes annotated directly (1):
- vcp (valosin containing protein): acts upstream of or within, IMP PMID:22549779

Further genes annotated to more specific terms (26):
gsk3ba gsk3bb csnk1db socs5b axin1 ubxn1 wdr20a wdr20b glmnb ccdc22 klhl40b sirt2 cdc20 klhl40a fzr1b prmt6 trib1 dda1 axin2 n4bp1 fbxw7 csnk1da pabir2 hsp90ab1 bag6l
zmp:0000000529

Identifier: GO:2000058
Synonyms: regulation of protein ubiquitination during ubiquitin-dependent protein breakdown; regulation of protein ubiquitination during ubiquitin-dependent protein catabolism; regulation of protein ubiquitination during ubiquitin-dependent protein degradation; regulation of protein ubiquitinylation during ubiquitin-dependent protein catabolic process; regulation of protein ubiquitinylation during ubiquitin-dependent protein catabolism; regulation of protein ubiquitylation during ubiquitin-dependent protein catabolic process
Parent terms: is a regulation of protein catabolic process
Regulates: regulates ubiquitin-dependent protein catabolic process
Child terms with annotated genes: regulation of proteasomal ubiquitin-dependent protein catabolic process (21); negative regulation of ubiquitin-dependent protein catabolic process (8); positive regulation of ubiquitin-dependent protein catabolic process (17)
